Fndc7
Mus musculus, miEAA, miRTarBase mature

microRNAs (9):
mmu-miR-1956 mmu-miR-1981-5p mmu-miR-1971 mmu-miR-466m-5p mmu-miR-466h-5p mmu-miR-1955-3p mmu-miR-490-5p mmu-miR-669m-5p mmu-miR-466j
